microRNA set: GO0005577 fibrinogen complex
Species: Homo sapiens
Database: miEAA, miRWalk GO mature

microRNAs (24):
- hsa-let-7a-5p
- hsa-let-7b-5p
- hsa-let-7d-5p
- hsa-miR-1-3p
- hsa-miR-132-3p
- hsa-miR-144-3p
- hsa-miR-155-5p
- hsa-miR-17-5p
- hsa-miR-18a-5p
- hsa-miR-19a-3p
- hsa-miR-200b-3p
- hsa-miR-200c-3p
- hsa-miR-20a-5p
- hsa-miR-26b-5p
- hsa-miR-29a-3p
- hsa-miR-29b-3p
- hsa-miR-29c-3p
- hsa-miR-30a-3p
- hsa-miR-30a-5p
- hsa-miR-335-5p
- hsa-miR-409-3p
- hsa-miR-615-3p
- hsa-miR-92a-3p
- hsa-miR-98-5p
